Organism: Caenorhabditis elegans
Source: Gene Ontology annotations
Aspect: molecular function
Evidence codes: IBA biological aspect of ancestor; IEA electronic annotation; IMP mutant phenotype; NAS non-traceable author statement

Genes annotated directly (2):
- gbb-1 (G-protein coupled receptors family 3 profile domain-containing protein;Gamma-aminobutyric acid type B receptor subunit 1): enables, IMP PMID:18614679; IEA; IBA
- gbb-2 (Gamma-aminobutyric acid type B receptor subunit 2): enables, IMP PMID:18614679; IEA; IBA

Complexes and other annotated entities (1):
- GABA-B receptor complex: enables, NAS PMID:18614679

GO term: G protein-coupled GABA receptor activity
Combining with the amino acid gamma-aminobutyric acid (GABA, 4-aminobutyrate) and transmitting the signal across the membrane by activating an associated G-protein; promotes the exchange of GDP for GTP on the alpha subunit of a heterotrimeric G-protein complex.
Identifier: GO:0004965
Synonyms: G-protein coupled GABA receptor activity
Parent terms: is a G protein-coupled receptor activity; is a GABA receptor activity
